Transcription factor: ZNF667 (zinc finger protein 667)
Species: Homo sapiens
Database: ChEA3 tissue library, muscle
Content: genes co-expressed with the factor in samples of this tissue

Co-expressed genes (300):
ALPK1, ZNF470, ZNF37A, WHAMMP3, ZNF766, EFHC1, ZNF347, ZNF225, C2orf81, ZNF426, ZNF506, PUS7L, ZNF562, KRABD5, TSPAN10, ALG11, HELB, ZNF493, ZNF585B, CCDC171, FAM227A, ZNF675, TCAF2, ZNF26, PPP5D1P,
SPATA6L, ZNF430, CLN5, ZNF224, LRRC57, MTRFR, CCDC144BP, ZNF37BP, C12orf76, UGT1A1, ZNF780A, RP11-307A17.2, CCDC30, ADGRF1, CCDC90B, OLA1P3, PGBD2, ZNF429, ZNF200, CCDC148, SFT2D2, POU5F2, KIAA2012, HSD17B2, CA5B,
PDE12, ZNF665, TEX9, DISP2, NPFFR1, MAP3K13, SHC4, KIR3DX1, NOX5, CRYBB2P1, LINC02898, NAPG, SLFN12L, ZNF765, NME7, GALR1, SLC27A5, ZNF829, THUMPD1, RP11-124L9.2, C4BPB, EPPIN, CLEC2D, ZNF382, ZNF670-ZNF695,
ZNF585A, FAM221A, NWD1, TBC1D32, LCLAT1, EIF4E, TPH2, RP5-1000K24.2, IYD, HTRA4, CCDC144A, ZNF480, GPALPP1, ARHGAP15, ZNF101, ZNF490, EYS, CFAP69, LY9, ZNF471, MPLKIP, RP11-749H20.3, ATXN3, CEP43, NIBAN3,
ZNF519, RILPL2, INTU, CCDC122, ZC3H11D, KLRD1, RP11-47I22.4, PDE6A, DNTTIP2, TYW5, DELEC1, SSTR2, NOPCHAP1, FAM120C, LRRC74B, ZDHHC15, ZFP14, ACSM2A, ADAM32, CFAP97D1, ZNF527, RPAP2, GSTO2, ERVW-1, FBXO15,
UTS2B, DDHD1, HINFP, EFCAB6, SCART1, CYB5R4, ZNF788P, KCNJ15, KYNU, HLA-L, DNAH7, RP11-169L17.3, USP8, RBM28, RP11-153I24.5, UNC80, HTN3, SPEF2, GLB1L3, APOL4, SLC6A20, ODF2L, SLC35E3, SULT1C5P, NXNL2,
ZNF439, B4GALNT2, ATP9B, SLC38A6, RP11-74M13.4, AL023806.1, SLC14A2, FCRL5, RP11-10O17.1, CA5A, ZNF674, ITK, RP11-484L7.2, AP002962.1, SRD5A1, ZSCAN30, CYP27C1, TIGD1, ACSBG1, CDKL5, OR7D2, FRK, WDPCP, ZNF891, LTO1,
RP11-455G16.1, CTC-281F24.3, EFCAB3, XRCC2, RP11-153M7.3, GOLGA2P11, NAALADL2, PLEKHD1, HYKK, CCDC125, SHPRH, RAD51D, TRAPPC3L, SMAD2, FAM228B, AC008072.1, TCTN1, POC1B, CCDC169, PATE4, MCF2L2, TRPM3, PRDM5, IQCF3, WHAMMP2,
HLA-DQA1, ZBTB8B, ANKLE1, RNASEL, REL, ZKSCAN3, TMC2, XAF1, RP11-646I6.3, IGFL4, FAM241A, ADH4, SPTLC3, PCDHA4, ZC3H12D, FSIP2, CYB5R5, TSLIG3C, WTIP, CTD-2554C21.2, ZNF557, TMEM212, ZNF717, ZNF773, MTO1,
NEGR1, C8orf34, GOSR1, SCIN, NPAP1, KCNV1, AC073065.3, SCD5, RP11-203I2.2, SERPINA10, PAAF1, RP11-111M22.2, KIF6, RP11-536C10.3, DLEU1, ANXA13, RDH16, KIAA0825, FOXL2NB, ASB3, CHP2, ZFP82, POTEC, C12orf60, LYPD5,
CCL28, TRIM73, MMS22L, SHISA9, NANOG, ANKRD36BP2, GYG2P1, KIAA1328, EFCAB12, INO80C, CTCFL, ZNF8, ADAMTSL3, KCNMB3, MIPOL1, ZNF621, ORC4, POU2AF1, GVQW1, KPNA5, EFCAB5, ZNF793, RP11-226E21.4, TVP23A, KIN,
SACK1F, SULT1B1, ASTN2, TEX35, CYP4F8, SLC28A2, DNAI4, MTAP, MRPS17P1, MCM9, TTC39B, HTN1, CYP3A5, INTS6, ZBTB8A, TMEM45A, EFCAB11, SCN1A, SZT2, RASEF, STK33, ZNF713, MGAT4C, TRIM4, RP11-386I23.1
